Disease: nevoid basal cell carcinoma syndrome 2
Species: Drosophila melanogaster
Database: Alliance of Genome Resources disease annotations
Description: A nevoid basal cell carcinoma syndrome that has material basis in heterozygous mutation in the SUFU gene on chromosome 10q24.
Identifier: DOID:0070366
Synonyms: basal cell nevus syndrome 2; BCNS2; NBCCS2
Parent terms: is a nevoid basal cell carcinoma syndrome
Evidence codes: IEA electronic annotation

Associated genes (1):
- Su(fu) (Suppressor of fused): implicated via orthology, IEA based on SUFU (Hsa)
